White Eyebrow
Homo sapiens, Harmonizome dataset DisGeNET Gene-Phenotype Associations

White color (lack of pigmentation) of the eyebrow. (Human Phenotype Ontology, HP_0002226)

Link: https://www.disgenet.org/browser/0/1/0/C1836737
Set type: phenotype
Association: gene-phenotype associations curated from genetic association studies
Measurement: genetic association by data aggregation from genome-wide association and other genetic association studies

Genes (7):
- EDN3 (endothelin 3)
- EDNRB (endothelin receptor type B)
- KIT (KIT proto-oncogene, receptor tyrosine kinase)
- MITF (melanocyte inducing transcription factor)
- PAX3 (paired box 3)
- SNAI2 (snail family transcriptional repressor 2)
- SOX10 (SRY-box transcription factor 10)
